Organism: Homo sapiens
Source: GenCC gene-disease validity submissions

Genes (2):
- CTR9 (CTR9 component of Paf1/RNA polymerase II complex): moderate (autosomal dominant, G2P) PMID:25099282 PMID:29292210
- TRIM28 (tripartite motif containing 28): definitive (autosomal dominant, G2P) PMID:30885698 PMID:33565090

Disease: childhood kidney Wilms tumor
Identifier: MONDO:0024676
